ZNF556 (zinc finger protein 556)
Homo sapiens, ChEA3 tissue library, retina

Content: genes co-expressed with the factor in samples of this tissue

Co-expressed genes (300):
IDO2, C5AR2, OR7E94P, CA5A, HOXB13, DIPK2B, SPINK9, CYP2B6, USHBP1, NOS1, SPN, CEACAM22P, CDH26, CYP4A11, ASB4, MORN3, TLR10, FCGR2B, CHP2, PRND, AC073065.3, AC008072.1, RP11-286N22.8, GYG2P1, KLHL6,
MTCO3P17, MTND6P14, TMEM213, SKINT1L, IL12RB1, MIA2, RP11-9J18.1, AC008132.13, IQCF3, SIGLEC8, HYKK, FBXO24, CTB-159G17.3, KCNMB1, RP11-307A17.2, MROH7, KIR3DX1, ABO, RCSD1, TSLIG3C, OPRM1, OR4A14P, SLC19A4P, LINC00680, KRT26,
FAM153CP, PPP5D1P, LHFPL5, HTR3B, TCAF2, NIBAN3, PLA2G7, IYD, RHOH, SHISAL2A, LRRC74B, WHAMMP2, PRDM7, SPATA2P1, ANXA13, RP5-1000K24.2, NANOG, TMEM236, ALG14, LPAL2, PNLIPRP1, NLRP8, ADGRF1, ASB18, ACSM2A,
PPIAL4G, GOLGA2P11, REDIC1, EPPIN, ZNF774, MAS1, TBC1D8B, FCRL3, APELA, SLC11A1, NXNL2, SACK1F, ZNF19, LILRB4, EFCAB12, ADAMTS4, AP002962.1, PATE2, RP11-402K9.1, CATSPERB, KCNV1, KIAA2012, SLC25A45, TTC34, RP11-266I3.1,
SULT1C5P, TCF23, SNTN, DNAH3, WHAMMP3, GABRP, TG, HTN3, NECTIN4-AS1, ASTN2, MS4A10, LINC02898, RDH16, AL356289.1, TNFRSF9, CCDC30, RP11-814E24.1, RP11-128B16.5, AC004980.9, RP11-749H20.3, TAC4, PCDHB1, CTC-281F24.3, AL138479.3, SLC35E3,
FOXL2NB, CAPS, VWA3B, CYP4F3, CHST12, ATAD3C, POTEC, ALOX12P2, AC079753.4, ANKLE1, CFAP251, AC156455.2, TMEM78, NAALADL2, CHST6, MS4A2, SLC2A5, OR2A9P, BORCS8, GRAMD4P3, TPRXL, TMEM45A, SMIM31, INO80C, HTN1,
ATP10B, FCAR, RP11-421K23.1, CSF2RA, EFCAB3, RP11-566K19.12, RP11-153I24.5, IGFL2, RPL3L, DPPA4, CNR2, TESPA1, ATP1A4, CASP10, HHLA1, BTNL9, SFTPB, C4orf36, CYP4F8, C2orf81, ARHGAP15, LILRA1, RP11-15G8.1, SCML4, CYP46A1,
C8orf34, PGBD4, EFCAB5, MUC12, RP11-167N24.3, CTD-2311M21.2, OR7D2, SEL1L2, FRK, CCDC125, FBXO15, FFAR4, F2RL3, ABCA9, SCIMP, NME7, ACOXL, HTRA4, AL596220.1, CYP4F11, TRPM8, TMEM182, IKZF3, MTND5P9, SPATA6L,
SULT1B1, PCDHA4, CFAP107, VWA7, C1orf87, ACSM5P1, KCTD19, MUC17, SLFN12L, SULT2A1, MIPOL1, ADRB3, TMC2, CYB5R5, GPR141, PATE4, CFAP54, NOS2P3, RP11-536C10.3, MTND5P27, AC007875.2, FGD2, SLC18A1, SPP2, ANKRD20A19P,
PRAM1, SUCLG2P4, KIR2DL3, TCEANC2, ADGRF2P, NOTO, ALG11, MTND5P32, COL28A1, KCNJ5, SPTLC3, C1QTNF9, RP13-726E6.2, LDHAL6CP, NPB, IGSF6, FCRL5, NPAP1, APOL4, BLOC1S6, RP11-229P13.2, FIRRM, BLK, ZKSCAN3, ANKRD26P1,
HRG, CPN2, XAF1, RP11-159F24.2, MORC4, OLA1P3, ACSM2B, HNRNPA1P54, RP11-526A4.1, KLRD1, OLR1, PACRGL, B4GALT4, CLEC17A, TPM3P9, GLIPR1L2, CYB5R4, GSTO2, CD226, MTND5P35, KLKP1, CRYBB2P1, KLK3, AKR1B15, INSL4,
TMEM212, DHRS2, FCRL2, KMO, HELB, CCDC122, ARHGAP28, CORIN, ITK, DELEC1, LIMS3, CACNB4, SLC38A6, GNRHR2, FAM181B, B3GALT5, MOSPD2, RP11-382D8.5, LMNTD1, MTND5P13, NOX5, ATP9B, TPH2, ZNF200, RP11-368M16.3
